Organism: Sus scrofa
Source: Gene Ontology annotations
Aspect: biological process
Evidence codes: IBA biological aspect of ancestor; IEA electronic annotation

Genes annotated directly (1):
- NEDD4 (NEDD4 E3 ubiquitin protein ligase): involved in, IEA

Genes annotated directly: involved in, IBA (4):
WNK1, WNK2, WNK3, WNK4

Further genes annotated to more specific terms (4):
COMMD1, PCSK9, NEDD4L, OSR1

GO term: negative regulation of sodium ion transport
Any process that decreases the frequency, rate or extent of the directed movement of sodium ions (Na+) into, out of or within a cell, or between cells, by means of some agent such as a transporter or pore.
Identifier: GO:0010766
Parent terms: is a regulation of sodium ion transport; is a negative regulation of monoatomic ion transport
Regulates: negatively regulates sodium ion transport
Child terms with annotated genes: negative regulation of sodium ion transmembrane transport (4)
